regulation of vasculature development
Gallus gallus, Gene Ontology annotations

Any process that modulates the frequency, rate or extent of vasculature development.

Identifier: GO:1901342
Parent terms: is a regulation of multicellular organismal development
Regulates: regulates vasculature development
Child terms with annotated genes: regulation of angiogenesis (137); negative regulation of vasculature development (53); positive regulation of vasculature development (77)
Aspect: biological process
Evidence codes: IEA electronic annotation

Genes annotated directly (1):
- ADAM10 (ADAM metallopeptidase domain 10): involved in, IEA

Further genes annotated to more specific terms (139):
A0A8V0ZHG0 COL4A3 SPRY2 SEMA6A MTDH GATA2 KDR TEK RAPGEF3 PDE3B EPHA2 SMOC2 TLR3 FBLN5 EMILIN2 THBS2 PTPN6 HIF1A CTNNB1 THBS1 CLIC3 AQP1 PPP1R16B ISL1 ROCK2
EPN2 A0A8V0YHD2 CTNND1 PRKCB SPRED1 EGLN1 SEMA3E A0A8V0XYT9 FLT1 NF1 RNH1 A0A8V0ZI40 DAB2IP RECK ANGPTL3 GLUL PLCG1 GATA4 ANGPTL7 JMJD8 ADGRB3 ITGB1 LECT1 MINAR1 GREM1
ECSCR IL10 CDH5 CXCR4 HGS VEGFA NINJ1 AGO2 TSPAN12 ANGPT4 EPHA1 DSG2 HIPK2 PRKD1 CHRNA7 FGF2 PKLR ISM1 TGFB2 EMP2 DLL1 TIE1 BRCA1 ABL1 SARS1
KRIT1 VASH2 NOS3 ADGRB2 PLK2 PAK4 FYN JCAD CYP1B1 ADGRA2 WARS STAT1 CD36 MYDGF APOA1BP PDCD6 TNMD ATP2B4 PRKCA TGM2 HHEX AKT3 F3 STAB1 FGF1
HOXA5 VASH1 SULF1 A0A8V0XX09 FOXJ2 VEGFC VEGFRKDRL ZC3H12A PLXND1 FOXO4 JAK1 CD34 RGCC SERPINF1 FASLG A0A8V0ZCF9 ETS1 TSPAN18 BTG1 HYAL1 GDF2 AGGF1 CREB3L1 SIRT1 HSPB1
HMOX1 WNK1 S100A1 TNN PTK2B RHOJ AGO1 SFRP2 JUP CLDN5 GATA6 PIK3R6 ATF2 E2F2
